LINC00885
Homo sapiens, Enrichr library lncHUB lncRNA Co-Expression

Set type: genes whose expression correlates most with the named gene across public RNA-seq samples
Resource: https://amp.pharm.mssm.edu/lnchub/

Genes (100):
- VGLL1 (vestigial like family member 1)
- RSRC1 (arginine and serine rich coiled-coil 1)
- HMCES (5-hydroxymethylcytosine binding, ES cell specific)
- RAPGEFL1 (Rap guanine nucleotide exchange factor like 1)
- FAM110A (family with sequence similarity 110 member A)
- EIF2B5 (eukaryotic translation initiation factor 2B subunit epsilon)
- PDCD10 (programmed cell death 10)
- S100A11 (S100 calcium binding protein A11)
- IQCB1 (IQ motif containing B1)
- CD9 (CD9 molecule)
- IGSF9 (immunoglobulin superfamily member 9)
- PEDS1 (plasmanylethanolamine desaturase 1)
- LSG1 (large 60S subunit nuclear export GTPase 1)
- ABCC5 (ATP binding cassette subfamily C member 5)
- TMEM40 (transmembrane protein 40)
- OPA1 (OPA1 mitochondrial dynamin like GTPase)
- BCAT2 (branched chain amino acid transaminase 2)
- TACSTD2 (tumor associated calcium signal transducer 2)
- ADAM17 (ADAM metallopeptidase domain 17)
- CAPNS2 (calpain small subunit 2)
- NECTIN4 (nectin cell adhesion molecule 4)
- ACAD9 (acyl-CoA dehydrogenase family member 9)
- RYK (receptor like tyrosine kinase)
- GJB7 (gap junction protein beta 7)
- UMPS (uridine monophosphate synthetase)
- APOBEC3B (apolipoprotein B mRNA editing enzyme catalytic subunit 3B)
- RFC4 (replication factor C subunit 4)
- ASCC2 (activating signal cointegrator 1 complex subunit 2)
- OSTF1 (osteoclast stimulating factor 1)
- FBXO27 (F-box protein 27)
- NAA50 (N-alpha-acetyltransferase 50, NatE catalytic subunit)
- GLTP (glycolipid transfer protein)
- MTMR1 (myotubularin related protein 1)
- GRHL3 (grainyhead like transcription factor 3)
- EVPLL (envoplakin like)
- HAS3 (hyaluronan synthase 3)
- ARHGAP23 (Rho GTPase activating protein 23)
- EVPL (envoplakin)
- RNF7 (ring finger protein 7)
- TRIM29 (tripartite motif containing 29)
- PCYT1A (phosphate cytidylyltransferase 1A, choline)
- NCBP2 (nuclear cap binding protein subunit 2)
- S1PR5 (sphingosine-1-phosphate receptor 5)
- ENTPD3 (ectonucleoside triphosphate diphosphohydrolase 3)
- ARHGEF19 (Rho guanine nucleotide exchange factor 19)
- RNF168 (ring finger protein 168)
- PERP (p53 apoptosis effector related to PMP22)
- ARTN (artemin)
- SLC49A4 (solute carrier family 49 member 4)
- TMEM116 (transmembrane protein 116)
- TUFT1 (tuftelin 1)
- JMJD7 (jumonji domain containing 7)
- SNCG (synuclein gamma)
- ANKRD65 (ankyrin repeat domain 65)
- HSPB1 (heat shock protein family B (small) member 1)
- ALG1L1P (ALG1 like 1, pseudogene)
- FYTTD1 (forty-two-three domain containing 1)
- REEP4 (receptor accessory protein 4)
- PARD6G (par-6 family cell polarity regulator gamma)
- PARL (presenilin associated rhomboid like)
- IRF6 (interferon regulatory factor 6)
- CYB5R2 (cytochrome b5 reductase 2)
- PIGX (phosphatidylinositol glycan anchor biosynthesis class X)
- SDC1 (syndecan 1)
- PEX13 (peroxisomal biogenesis factor 13)
- GRHL2 (grainyhead like transcription factor 2)
- NECTIN1 (nectin cell adhesion molecule 1)
- IQANK1 (IQ motif and ankyrin repeat containing 1)
- PSMD2 (proteasome 26S subunit ubiquitin receptor, non-ATPase 2)
- WNT7B (Wnt family member 7B)
- USP31 (ubiquitin specific peptidase 31)
- UPK1B (uroplakin 1B)
- PADI3 (peptidyl arginine deiminase 3)
- TBX6 (T-box transcription factor 6)
- GPR87 (G protein-coupled receptor 87)
- ACTL6A (actin like 6A)
- EPN3 (epsin 3)
- F11R (F11 receptor)
- CBY2 (chibby family member 2)
- ISY1 (ISY1 spliceosome associated protein)
- GMPS (guanosine monophosphate synthase)
- FZD6 (frizzled class receptor 6)
- POLR2H (RNA polymerase II, I and III subunit H)
- JMJD7-PLA2G4B (JMJD7-PLA2G4B readthrough)
- RHOV (ras homolog family member V)
- TMEM41A (transmembrane protein 41A)
- B4GALT4 (beta-1,4-galactosyltransferase 4)
- WDR53 (WD repeat domain 53)
- ADIRF (adipogenesis regulatory factor)
- TFRC (transferrin receptor)
- SENP5 (SUMO specific peptidase 5)
- DIPK2A (divergent protein kinase domain 2A)
- CLMB (calcimembrin)
- METAP1 (methionyl aminopeptidase 1)
- TP63 (tumor protein p63)
- SCPEP1 (serine carboxypeptidase 1)
- GRHL1 (grainyhead like transcription factor 1)
- PROM2 (prominin 2)
- KRT19 (keratin 19)
- ADAD2 (adenosine deaminase domain containing 2)
